Cell type: Mesenchymal stromal cell, Adipose tissue
Species: Homo sapiens
Database: CellMarker 2.0
Cell Ontology: CL:0000134
Papers: Isolation and Characterization of Human Mesenchymal Stromal Cell Subpopulations: Comparison of Bone Marrow and Adipose Tissue. Stem cells and development 2015 (PMID 26086188) | Identification and validation of multiple cell surface markers of clinical-grade adipose-derived mesenchymal stromal cells as novel release criteria for good manufacturing practice-compliant production. Stem cell research & therapy 2016 (PMID 27515308)
Tissue: Adipose tissue
Condition: normal

Marker genes (8):
- NT5E (5'-nucleotidase ecto): reported as CD73; experiment (PMID 27515308)
- SUSD2 (sushi domain containing 2): experiment (PMID 26086188)
- NGFR (nerve growth factor receptor): reported as CD271; experiment (PMID 26086188)
- CD44 (CD44 molecule (IN blood group)): experiment (PMID 26086188, 27515308)
- ENG (endoglin): experiment (PMID 27515308)
- THY1 (Thy-1 cell surface antigen): reported as CD90; experiment (PMID 27515308)
- MSCA-1: experiment (PMID 26086188)
- CD34 (CD34 molecule): experiment (PMID 26086188)
